# regulation of dopamine secretion

Organism: Drosophila melanogaster
Source: Gene Ontology annotations
Aspect: biological process
Evidence codes: IMP mutant phenotype

Any process that modulates the frequency, rate or extent of the regulated release of dopamine.

Genes annotated directly (2):
- Rnf11 (Ring finger protein 11): acts upstream of negative effect, IMP PMID:33176188
- Ih (I[[h]] channel): involved in, IMP PMID:22574167

Identifier: GO:0014059
Parent terms: is a regulation of catecholamine secretion
Regulates: regulates dopamine secretion
